Gene group: Storkhead boxes (STOX)
Species: Homo sapiens
Database: HGNC gene groups
Description: References: PMID:15806103.
Identifier: HGNC group 2307

Members (2):
- STOX1 (storkhead box 1)
- STOX2 (storkhead box 2)
